GO term: mRNA N1-methyladenosine dioxygenase activity
Species: Danio rerio
Database: Gene Ontology annotations
Description: Catalysis of the oxidative demethylation of N1-methyladenosine RNA, with concomitant decarboxylation of 2-oxoglutarate and releases oxidized methyl group on N1-methyladenosine as formaldehyde.
Identifier: GO:1990930
Parent terms: is a oxidative RNA demethylase activity
Aspect: molecular function
Evidence codes: IEA electronic annotation

Genes annotated directly (1):
- alkbh3 (alkB homolog 3, alpha-ketoglutarate dependent dioxygenase): enables, IEA
